Drugs and their targets in the Therapeutic Target Database (DSigDB)
Organism: Homo sapiens
Each line gives the genes, then the name.

inhibitor of AURKA, AURKC, AURKB -> indirubin-3-methoxime
multitarget of AURKA, AURKC, AURKB; inhibitor of AURKA, AURKC, AURKB; drug s of AURKA, AURKC, AURKB -> Kinome_3712
inhibitor of AURKB -> hesperadin
inhibitor of AURKB -> Aurora Kinase Inhibitor II
inhibitor of AURKB; drug s of AURKB -> TAK-901
inhibitor of AURKC -> CHEMBL213742
inhibitor of AURKC, AURKB -> CHEMBL210073
inhibitor of AURKC, AURKB -> CHEMBL213650
inhibitor of AURKC, AURKB -> CHEMBL373834
inhibitor of AURKC, AURKB -> CHEMBL209648
inhibitor of AVP -> Niravoline
agonist of AVPR1A; drug s of AVPR1A -> Octapressin
antagonist of AVPR1A; inhibitor of AVPR1A -> Relcovaptan
inhibitor of AVPR1A -> Vasopressin Analogue
antagonist of AVPR1A -> Conivaptan hydrochloride
inhibitor of AVPR1A -> CHEMBL394602
drug s of AVPR1A; stimulator of AVPR1A -> Terlipressin
antagonist of AVPR1A, AVPR2 -> UNII-YS11IQJ45S
inhibitor of AVPR1A, AVPR2 -> Dvdavp
antagonist of AVPR1A, AVPR2 -> CHEMBL430083
inhibitor of AVPR1B, AVPR1A, AVPR2; antagonist of AVPR1A, AVPR2 -> Mozavaptan
antagonist of AVPR1A, AVPR2; multitarget of AVPR1A, AVPR2; drug s of AVPR1A, AVPR2 -> Conivaptan
inhibitor of AVPR1A, AVPR2, OXTR -> VNA932
inhibitor of AVPR1A, AVPR2, OXTR -> SureCN12636892
inhibitor of AVPR1A, AVPR2, OXTR -> CHEMBL306645
inhibitor of AVPR1A, AVPR2, OXTR -> CHEMBL414915
inhibitor of AVPR1A, OXTR -> CHEMBL594828
inhibitor of AVPR1A, OXTR -> CHEMBL406521
inhibitor of AVPR1A, OXTR -> [Lys8(Alexa 546) ]PVA
inhibitor of AVPR1A, OXTR -> CHEMBL414264
inhibitor of AVPR1A, OXTR -> CHEMBL412676
inhibitor of AVPR1A, OXTR -> L-371,257
inhibitor of AVPR1A, OXTR -> CHEMBL341490
inhibitor of AVPR1B, AVPR1A, AVPR2 -> CHEMBL414074
inhibitor of AVPR1B, AVPR1A, OXTR -> CHEMBL407683
inhibitor of AVPR1B, AVPR1A, OXTR -> [Lys8(Alexa 488) ]PVA
inhibitor of AVPR1B, AVPR1A, OXTR -> CHEMBL440422
inhibitor of AVPR1B, AVPR1A, OXTR -> d[Orn8(5/6C-Flu)]VT
inhibitor of AVPR1B, AVPR1A, OXTR -> CHEMBL430328
inhibitor of AVPR1B, AVPR1A, OXTR -> CHEMBL437103
